Disease: congenital myasthenic syndrome 16
Species: Saccharomyces cerevisiae S288C
Database: Alliance of Genome Resources disease annotations
Description: A congenital myasthenic syndrome that has material basis in heterozygous or homozygous mutation in the SCN4A gene on chromosome 17q23.
Identifier: DOID:0110682
Synonyms: CMS16; congenital myasthenic syndrome, acetazolamide-responsive; myasthenic syndrome due to mutation in SCN4A
Parent terms: is a autosomal recessive disease; is a congenital myasthenic syndrome
Evidence codes: IEA electronic annotation

Associated genes (1):
- CCH1 (calcium channel protein CCH1): implicated via orthology, IEA based on SCN4A (Hsa)
